Organism: Homo sapiens
Source: Harmonizome dataset GO Molecular Function Annotations 2025
Set type: molecular function
Association: gene-molecular function associations from curated gene annotations
Measurement: association by literature curation

Genes (32):
- ADRM1 (ADRM1 26S proteasome ubiquitin receptor)
- APH1A (aph-1A gamma-secretase subunit)
- APH1B (aph-1B gamma-secretase subunit)
- CASP8AP2 (caspase 8 associated protein 2)
- CAV1 (caveolin 1)
- CLPX (caseinolytic mitochondrial matrix peptidase chaperone subunit X)
- DMWD (DM1 locus, WD repeat containing)
- EBAG9 (estrogen receptor binding site associated antigen 9)
- LGMN (legumain)
- MALT1 (MALT1 paracaspase)
- NCSTN (nicastrin)
- NDUFA13 (NADH:ubiquinone oxidoreductase subunit A13)
- NLRC4 (NLR family CARD domain containing 4)
- PCOLCE (procollagen C-endopeptidase enhancer)
- PCOLCE2 (procollagen C-endopeptidase enhancer 2)
- PINK1 (PTEN induced kinase 1)
- PRSS22 (serine protease 22)
- PSENEN (presenilin enhancer, gamma-secretase subunit)
- PSMD14 (proteasome 26S subunit, non-ATPase 14)
- PSME1 (proteasome activator subunit 1)
- PSME2 (proteasome activator subunit 2)
- PSME3 (proteasome activator subunit 3)
- PSME4 (proteasome activator subunit 4)
- ROCK2 (Rho associated coiled-coil containing protein kinase 2)
- SVBP (small vasohibin binding protein)
- TANK (TRAF family member associated NFKB activator)
- TGFB1 (transforming growth factor beta 1)
- TIRAP (TIR domain containing adaptor protein)
- VCP (valosin containing protein)
- VSIR (V-set immunoregulatory receptor)
- WDR20 (WD repeat domain 20)
- WDR48 (WD repeat domain 48)

Gene list: peptidase activator activity
Increases the activity of a peptidase, any enzyme that catalyzes the hydrolysis peptide bonds. (Gene Ontology, GO_0016504)
Link: http://amigo.geneontology.org/amigo/term/GO:0016504
